multiforme
Homo sapiens, Harmonizome dataset GeneRIF Biological Term Annotations

Set type: biological term
Association: gene-biological term associations from literature-supported statements describing functions of genes
Measurement: association by literature curation

Genes (193):
ABCB1, ABCC3, ABCC5, ABCG2, ADGRE5, AIM2, AKT1, ALDH1A1, ALOX5, ANGPT1, ANGPT2, APAF1, AQP1, AQP4, ATM, BCL2, BCL2L12, BCL2L2, BIRC5, BNIP3, BTBD2, CACNA2D3, CASP3, CASP8, CCN2,
CDH11, CDH19, CDK4, CDK6, CDKN2A, CFL1, CHI3L1, CLDN1, CRMP1, CRYAB, CXCL12, CXCR4, CYP27B1, DDB2, DDIT3, DLL4, DLX2, DNMT1, DNMT3B, EDN1, EGFR, ENTPD5, EP300, EPHA3, EPHA7,
F3, FABP7, FGFR1, FGFR3, FHIT, FLT3LG, FN1, FOLH1, FOXM1, GATA4, GFAP, GLI1, GLUL, GNAS, GOLPH3, GSK3B, HES3, HEY1, HIF1A, HIF1AN, HK2, HLA-A, HLA-DPB1, HMGA2, HOTAIR,
ID1, ID2, ID4, IDH1, IFNG, IGF1, IGFBP2, IL13RA2, IL17A, IL1B, ING1, ITGA7, ITGAV, ITGB8, JUN, KDR, KLF6, LIG4, LIMK1, LIN28A, LRRFIP1, MAPK1, MBD3, MCM7, MDM2,
MERTK, MET, MGMT, MIF, MIR196A1, MIR196A2, MIR221, MIR26A1, MIR320A, MIR34A, MIR495, MIR574, MKI67, MMP2, MOB4, MSH2, MSH6, MST1, MTHFR, MTOR, MTR, MYC, MYT1L, NAIP, NEWENTRY,
NF1, NFATC2, NFKBIA, NNAT, NOTCH1, NOTCH4, NOX4, NPM1, NT5E, PARP1, PDGFRA, PDPN, PDS5A, PIAS3, PIK3CA, PIK3CD, PIK3R1, PLK1, PLK5, PODXL, PPIB, PRDX4, PRKCA, PRKDC, PROM1,
PTEN, PTGS2, PTPA, PTPRD, PYCARD, RAD18, RBFOX1, RECK, RET, RICTOR, RPTOR, RTEL1, SAMSN1, SHH, SIK1, SNAI1, SOCS1, SOCS3, SOX2, SP1, STAT3, TACC1, TACC3, TAPBP, TCF7L2,
TERT, TLR9, TNFRSF10A, TNFRSF10B, TNFSF10, TNFSF13, TP53, TRPC6, TRPV1, TWIST1, TXNRD1, TYMS, USP10, VEGFA, VIM, WWOX, XPC, XRCC6
